Transcription factor: HY5 (AT5G11260)
Species: Arabidopsis thaliana
Database: AGRIS AtRegNet

Confirmed direct targets, PMID 25533953 (3):
C4H HCT PAL1

Confirmed direct targets, activated (1):
ELF4

Confirmed direct targets, activated, PMID 17319847 (5):
TT5 DFR TT7 LDOX TT4

Confirmed direct targets, activated, PMID 17337630 (150):
ABCI20, ABCI21, ACS8, ADR1, AGC2-1, ALP, ARL, AT1G02810, AT1G07135, AT1G09480, AT1G18740, AT1G19210, AT1G19380, AT1G22750, AT1G24140, AT1G25400, AT1G56660, AT1G57770, AT1G61890, AT1G68620, AT1G76600, AT1G77640, AT1G78990, AT1G80850, AT2G02870,
AT2G03300, AT2G22880, AT2G25460, AT2G27080, AT2G29670, AT2G34330, AT2G34990, AT2G35290, AT2G36220, AT2G37530, AT2G39650, AT2G41640, AT3G01830, AT3G02840, AT3G06160, AT3G09010, AT3G13600, AT3G17130, AT3G46080, AT3G50800, AT3G50850, AT3G52740, AT3G55240, AT3G56880, AT3G61680,
AT3G62260, AT4G13010, AT4G21420, AT4G27250, AT4G27280, AT4G29780, AT4G32800, AT4G33920, AT4G34150, AT5G02280, AT5G15510, AT5G41170, AT5G45630, AT5G47590, AT5G49280, AT5G51190, AT5G52020, AT5G53310, AT5G57510, AT5G64550, AT5G65260, AT5G65300, AT5G66650, ATGA2OX1, BBX28,
BME3, BPEp, CBF1, CHIL, CIPK20, CK1, CML38, CMPG1, CMPG2, CPK28, CXE20, CYCP3;2, CYP707A3, CYP94B3, DFL1, DIP2, DREB26, DREB2A, DSPTP1, ERF-1, ERF8, EXO, F3H, FBS1, FLS1,
FRB1, FUM2, GPX7, HSFA6B, HSFB2A, INVH, J11, JAZ1, JAZ5, KCS12, LECRKA4.2, LOX3, LYK5, MAM1, MAPKKK14, MAPKKK17, MKK9, MPC, MYB12, MYB51, MYB74, NCED3, NPR3, NUDT21, NUDT4,
OPCL1, PAO1, PAR1, PMT6, PUB19, PUB23, RAV2, RDUF2, RHL41, RHS19, RRTF1, RSH2, SCAR4, SRC2, SRO5, SYP122, SZF1, TCH3, tny, TPPI, UCP5, WRKY48, XT1, YUC5, ZAT11

Confirmed direct targets, repressed, PMID 17337630 (66):
ATPMEPCRD, TRFL3, AT1G62780, HSFA1E, NRT1.5, GEA6, SQP2, AT2G27660, PLP1, AT5G55220, AT5G55620, THIC, AT5G01300, AT5G45850, AT1G55550, AT1G72100, AT1G63190, AT1G80130, AAE7, AT2G41670, RGL2, CRA1, AT2G05160, AT2G43590, BLH6,
AT1G78850, RD20, MYB59, CYP78A6, POR C, TBL10, AT3G15670, NAC080, AT2G28780, ICL, AT4G32190, AT3G01350, AT4G35030, AT1G24530, AT1G27480, HVA22B, COL9, AT3G04140, AT5G17760, PMEPCRF, ABCG30, AT2G25890, AT4G01610, CHI, SEX1,
NCED9, LEA18, AT3G42930, AT1G69760, ANNAT4, ARO3, AT1G16850, HBP1, GLYI4, BBX31, bZIP58, AT2G15020, CYS2, PGAZAT, AT4G37230, AT5G59930

Unconfirmed direct targets (39):
- AT1G01150 (Homeodomain-like protein with RING/FYVE/PHD-type zinc finger domain-containing protein)
- AT1G05080 (F-box/RNI-like/FBD-like domains-containing protein)
- AT1G11340 (G-type lectin S-receptor-like Serine/Threonine-kinase)
- AT1G19000 (Homeodomain-like superfamily protein)
- AT1G20800 (F-box/associated interaction domain protein)
- AT1G23980 (RING/U-box superfamily protein)
- AT1G48220 (Protein kinase superfamily protein)
- AT1G52490 (F-box/associated interaction domain protein)
- AT1G53820 (RING/U-box superfamily protein)
- AT1G68400 (leucine-rich repeat transmembrane protein kinase family protein)
- AT2G07180 (Protein kinase superfamily protein)
- AT2G17830 (F-box and associated interaction domains-containing protein)
- AT2G26860 (FBD, F-box and Leucine Rich Repeat domains containing protein)
- AT3G05670 (RING/U-box protein)
- AT3G10510 (Galactose oxidase/kelch repeat superfamily protein)
- AT3G45580 (RING/U-box protein with C6HC-type zinc finger)
- AT3G58930 (F-box/RNI-like superfamily protein)
- AT4G27090 (Ribosomal protein L14)
- AT5G03000 (Galactose oxidase/kelch repeat superfamily protein)
- AT5G22670 (F-box/RNI-like/FBD-like domains-containing protein)
- AT5G41440 (RING/U-box superfamily protein)
- AT5G42460 (F-box and associated interaction domains-containing protein)
- BRL2 (BRI1-like 2)
- CCR4 (CRINKLY4 related 4)
- CDC27a (Tetratricopeptide repeat (TPR)-like superfamily protein)
- ERD14 (Dehydrin family protein)
- FEI1 (Leucine-rich repeat protein kinase family protein)
- GH9A1 (glycosyl hydrolase 9A1)
- MPK1 (mitogen-activated protein kinase 1)
- PERK12 (Protein kinase superfamily protein)
- RBCS1A (ribulose bisphosphate carboxylase small chain 1A)
- RBCS3B (Ribulose bisphosphate carboxylase (small chain) family protein)
- RD26 (NAC (No Apical Meristem) domain transcriptional regulator superfamily protein)
- RD28 (Aquaporin-like superfamily protein)
- RPN1A (26S proteasome regulatory subunit S2 1A)
- SIK1 (Protein kinase superfamily protein)
- SLOMO (F-box family protein)
- UPL2 (ubiquitin-protein ligase 2)
- VIM5 (zinc finger (C3HC4-type RING finger) family protein)
